# TAF1

Organism: Homo sapiens
Source: Harmonizome dataset PhosphoSitePlus Substrates of Kinases
Set type: kinase
Association: substrate-kinase associations from low-throughput or high-throughput phosphoproteomics data
Measurement: association by data aggregation

TAF1 RNA polymerase II, TATA box binding protein (TBP)-associated factor, 250kDa. Initiation of transcription by RNA polymerase II requires the activities of more than 70 polypeptides. The protein that coordinates these activities is the basal transcription factor TFIID, which binds to the core promoter to position the polymerase properly, serves as the scaffold for assembly of the remainder of the transcription complex, and acts as a channel for regulatory signals. TFIID is composed of the TATA-binding protein (TBP) and a group of evolutionarily conserved proteins known as TBP-associated factors or TAFs. TAFs may participate in basal transcription, serve as coactivators, function in promoter recognition or modify general transcription factors (GTFs) to facilitate complex assembly and transcription initiation. This gene encodes the largest subunit of TFIID. This subunit binds to core promoter sequences encompassing the transcription start site. It also binds to activators and other transcriptional regulators, and these interactions affect the rate of transcription initiation. This subunit contains two independent protein kinase domains at the N- and C-terminals, but also possesses acetyltransferase activity and can act as a ubiquitin-activating/conjugating enzyme. Mutations in this gene result in Dystonia 3, torsion, X-linked, a dystonia-parkinsonism disorder. Alternative splicing of this gene results in multiple transcript variants. This gene is part of a complex transcription unit (TAF1/DYT3), wherein some transcript variants share exons with TAF1 as well as additional downstream DYT3 exons. [provided by RefSeq, Oct 2013] (NCBI Entrez Gene Database, 6872)

Genes (3):
- GTF2A1 (general transcription factor IIA subunit 1)
- TAF7 (TATA-box binding protein associated factor 7)
- TP53 (tumor protein p53)

Link: http://www.ncbi.nlm.nih.gov/gene/6872
